Organism: Homo sapiens
Source: Harmonizome dataset Pathway Commons Protein-Protein Interactions
Set type: interacting protein
Association: protein-protein associations from low-throughput or high-throughput protein-protein interaction data
Measurement: association by data aggregation

Genes (48):
ANKMY2 BTF3L4 BTRC CASK CDC25B CLPX CTSC CUL1 DHPS DR1 EIF4E2 ELAC2 FBXO6 FBXW11 GOPC HIVEP1 HIVEP2 MYO10 NEDD8 NOTCH1 NRDC NUDC OGT P3H1 PDCD4
PLD1 PRKN RPS27A SIM2 SKP1 SNCAIP SUN2 TFAP4 TUBGCP3 UBA2 UBC UBE2D1 UBE2D3 UBE2L3 UBE2L6 UBE2N USP37 USP47 VAV2 VCP WDR4 XPO5 ZRANB1

Gene set: ARIH1
ariadne RBR E3 ubiquitin protein ligase 1.  (NCBI Entrez Gene Database, 25820)
Link: http://www.ncbi.nlm.nih.gov/gene/25820
